# MCM complex

Organism: Xenopus laevis
Source: Gene Ontology annotations
Aspect: cellular component
Evidence codes: IDA direct assay; IEA electronic annotation; IPI physical interaction; ISS sequence or structural similarity

A hexameric protein complex required for the initiation and regulation of DNA replication.

Genes annotated directly (15):
- mcm2.L (minichromosome maintenance complex component 2 L homeolog): part of, IDA PMID:16369567; IPI with mcm5.L PMID:8917078; IDA PMID:9214647; IDA PMID:9851868; 1 more
- mcm2.S (minichromosome maintenance complex component 2 S homeolog): part of, IEA
- mcm3.L (minichromosome maintenance complex component 3 L homeolog): part of, IDA PMID:16369567; IDA PMID:7758114; IDA PMID:7760937; IDA PMID:9214646; 3 more
- mcm4.L (minichromosome maintenance complex component 4 L homeolog): part of, IDA PMID:16369567; IDA PMID:8901561; IDA PMID:9512418; IDA PMID:9851868; 1 more
- mcm4.S (minichromosome maintenance complex component 4 S homeolog): part of, IDA PMID:9214646; IDA PMID:9214647; IEA
- mcm5.L (minichromosome maintenance complex component 5 L homeolog): part of, IDA PMID:16369567; IPI with mcm2.L PMID:8917078; IDA PMID:9214647; IDA PMID:9851868; 1 more
- mcm5.S (minichromosome maintenance complex component 5 S homeolog): part of, IEA; ISS
- mcm6.2.L (minichromosome maintenance complex component 6 gene 2 L homeolog): part of, IDA PMID:16369567; IDA PMID:9214646; IDA PMID:9214647; IDA PMID:9851868; 1 more
- mcm6.L (minichromosome maintenance complex component 6 L homeolog): part of, IPI with UniProtKB:P49739 PMID:9512418; IPI with mcm7.S PMID:9512418; IEA
- mcm6.S (minichromosome maintenance complex component 6 S homeolog): part of, IPI with UniProtKB:P49739 PMID:9512418; IPI with mcm7.S PMID:9512418; IEA
- mcm7.L (minichromosome maintenance complex component 7 L homeolog): part of, IDA PMID:9214647; IEA
- mcm7.S (minichromosome maintenance complex component 7 S homeolog): part of, IDA PMID:16369567; IDA PMID:9214646; IDA PMID:9214647; IDA PMID:9512418; 2 more
- mcm9.L (minichromosome maintenance 9 homologous recombination repair factor L homeolog): part of, IEA
- mcmbp.L (minichromosome maintenance complex binding protein L homeolog): part of, IDA PMID:21196493
- zmcm3.L (Putative ortholog of dNA replication licensing factor MCM3 (DNA polymerase alpha holoenzyme-associated protein P1) (RLF beta subunit) (P102 protein) (P1-MCM3), 1 of 1 L homeolog): part of, IDA PMID:9512418; IEA

Further genes annotated to more specific terms (1):
mcm8.L

Identifier: GO:0042555
Synonyms: mini-chromosome maintenance complex
Parent terms: is a protein-containing complex
Child terms with annotated genes: MCM8-MCM9 complex (2)
